microRNA set: NONHSAG055121
Species: Homo sapiens
Database: miEAA, NPInter mature

microRNAs (6):
hsa-miR-205-5p, hsa-miR-326, hsa-miR-330-3p, hsa-miR-433-3p, hsa-miR-485-3p, hsa-miR-539-3p
